Organism: Homo sapiens
Source: Enrichr library Rummagene signatures
Set type: gene sets mined from supplementary tables of open-access papers
Resource: https://rummagene.com/

Labelled up (13):
CCND2, GRN, ITGA5, PRKCA, RAB32, TIMP3, AEBP1, ADAMTS4, FLT1, MGST1, CASP1, EMP1, PLAU

Set: PMC7471622-mmc6.xlsx-up Or Down Age Toddler adult-Unnamed 3
Study: PMC7471622
